# TCMDC-123808

Organism: Homo sapiens
Source: DGIdb

Targets (5):
- SMAD3 (SMAD family member 3): DTC
- IDH1 (isocitrate dehydrogenase (NADP(+)) 1): DTC
- ATXN2 (ataxin 2): DTC
- NPSR1 (neuropeptide S receptor 1): DTC
- ATAD5 (ATPase family AAA domain containing 5): DTC
